Organism: Mus musculus
Source: miEAA, GO Annotations indirect mature

microRNAs (15):
- mmu-miR-429-3p
- mmu-miR-9-5p
- mmu-miR-200b-3p
- mmu-miR-425-5p
- mmu-miR-186-5p
- mmu-miR-181a-5p
- mmu-miR-335-3p
- mmu-miR-208a-5p
- mmu-miR-301b-3p
- mmu-miR-200c-3p
- mmu-miR-136-5p
- mmu-miR-693-3p
- mmu-miR-200a-3p
- mmu-miR-467b-5p
- mmu-miR-324-3p

microRNA set: hyaloid vascular plexus regression (GO:1990384)
